cAMP-dependent protein kinase activity
Arabidopsis thaliana, Gene Ontology annotations

cAMP-dependent catalysis of the reaction: ATP + a protein = ADP + a phosphoprotein.

Identifier: GO:0004691
Synonyms: 3',5' cAMP-dependent protein kinase activity; 3',5'-cAMP-dependent protein kinase activity; adenosine 3',5'-cyclophosphate-dependent protein kinase activity; cAMP-dependent protein kinase, intrinsic catalyst activity; cyclic AMP-dependent protein kinase activity
Parent terms: is a cyclic nucleotide-dependent protein kinase activity
Aspect: molecular function
Evidence codes: IBA biological aspect of ancestor

Genes annotated directly (1):
- AT2G20050 (protein phosphatase 2C and cyclic nucleotide-binding/kinase domain-containing protein): enables, IBA
